Regulator: Crebl2 (cAMP responsive element binding protein-like 2)
Species: Mus musculus
Database: RegNetwork

Targets (1):
- Creb1 (cAMP responsive element binding protein 1)
